# cortical zone of lymph gland primary lobe

Organism: Drosophila melanogaster
Source: FlyBase phenotype annotations (phenotypic class, or the anatomical structure affected)

Peripheral region of the primary lobes of the lymph gland, consisting of differentiated hemocytes that proliferate extensively (plasmatocytes) and procrystal and crystal cells.

Genes whose perturbation gives this phenotype (1):
- whd (withered): whd<1> (larval stage) PMID:32530419

Identifier: FBbt:00100311
Synonyms: cortical zone of anterior lymph gland pair; CZ
Parent terms: is a portion of tissue; part of primary lobe of embryonic/larval lymph gland
